# Cecum LS411 PDB:200122 LS411 CRC65

Organism: Homo sapiens
Source: Enrichr library ProteomicsDB 2020
Set type: proteins with high abundance in a cell line or tissue by mass spectrometry
Resource: https://www.proteomicsdb.org/

Genes (479):
TNK1, PLEKHA1, UBXN2A, EPB41L2, RAD17, S100A14, POLL, INO80C, PCK1, LIAS, FHIP1B, SCLY, EPHB2, BAIAP2L1, EXPH5, FBXO11, MRPL42, TRIP13, MELK, TRMU, ATAD5, PRPS1, PRTFDC1, ALDH1A1, SACK1B,
CYCS, DLAT, GCHFR, NIPA1, UMPS, AIFM2, COX15, IFT74, YBX2, JPH1, NDUFS6, GALNT12, HEXB, NKIRAS1, NDRG2, OTUD5, TSLIG3C, ATP5F1C, C1GALT1C1, MARS2, NUP43, RGL2, SCML2, ELMO3, PSMB4,
USP40, FBXO30, DGKE, POLR1D, TP53I11, TYSND1, SPHK2, SRXN1, FAAH, RAD51C, GPR180, ALDH3A2, DGAT1, FAIM, SNAPC4, AKR7A3, KDM1B, PPP2R2A, FAT1, SF3B5, PHLDA1, CAT, LTBR, SEPTIN3, TYW5,
ORMDL3, SYAP1, PROM1, ITGB4, LYRM7, NIPSNAP2, FXYD3, NDFIP1, ERP44, C1orf122, QSOX1, ARRDC1, UBE3B, GAN, LATS1, COX5B, CDH1, USH1C, EPC1, GSTO1, ARHGEF10L, DCP1A, VGLL4, TECR, SLC27A2,
PANK3, COBL, VSNL1, NEK3, NEO1, UBN2, SPR, ECE2, GTF2H5, NT5E, HSPA4, PBK, RAB20, BCCIP, FBXL15, EXOC3, RPL7A, PHF10, TCP1, DHX34, SULT2B1, CHCHD10, ZFP62, SFR1, DNAJB1,
PCBD1, PLEKHA6, DENND4C, CTDSPL, TSC22D1, TSPAN15, EXOC6, ZNF703, NDEL1, TWF1, SUDS3, TYW1, NT5DC3, MMACHC, LRRC42, PTPRE, CHORDC1, CTPS2, ITGA6, MMAB, DCAF16, ETFB, ACOT11, EIF4A1, SMYD4,
GPRC5C, MRPS33, MED21, ING3, EPHB4, PLXNA2, KIF20B, GIPC2, TBX3, MED25, LIN54, MCL1, ITGB8, DNAJC15, SMAD1, FCER1G, DHRS13, ECHS1, PHF21A, PCMTD1, FASTKD3, LDHB, PDSS1, PEX6, PPAT,
PDE3B, ZFP36L2, PPP1R1B, PRR15, MSRB2, DOCK6, CD9, MIPEP, SNX7, NHSL3, CCDC33, OGDH, ACP6, MRPS18C, ELP6, TMEM181, ACAA2, CDH17, MTRR, RNPEP, ANKS4B, SFXN4, TMEM59, HDDC3, ITGB6,
PYGO2, PHF12, GPA33, COL17A1, KBTBD11, MTRF1L, TPCN1, IMPDH1, CBFA2T2, R3HDM4, SORBS1, PFN2, TNRC18, AVL9, MPLKIP, PARS2, HSPE1, GLOD4, SIX5, RHPN2, WDR20, NEIL2, CCT5, UBE2T, RAD51AP1,
TMCO4, NAA38, MYO5B, ELAPOR1, MAT2B, EPHB3, PXMP2, CDC50B, ADCK1, UNG, NUDT15, TMEM128, NDRG1, RFX7, HEPH, PDE4DIP, HSP90AA5P, RPS6KA1, PYROXD1, FAAP100, DEPTOR, SYPL1, SHMT1, AKAP1, ASB9,
TMEM164, FEZ2, TSKU, ZNRF2, GTPBP8, CGREF1, ZNF146, SERPINB1, RIN1, NRBF2, EXOSC4, ARID5B, SH2D4A, EEPD1, S100P, CASK, NDUFA6, BPHL, DPCD, HMGB2, LAD1, ATF7, ME1, PPP1R13B, ADI1,
GTF2IRD1, WDR45B, KLHL22, PODXL2, MZT1, DPY19L1, AGMAT, AGGF1, ARHGAP32, RAD51, CEP78, VMA21, FKBP4, FRK, SLIRP, ARHGEF16, RUNDC1, TRUB1, KCTD9, GATC, VIL1, ZNF773, ARFGEF3, DDR1, FBXL6,
ARFIP2, LGALS3, WAC, MED11, ALDH18A1, SLC38A10, KGD4, RTN3, WIPF2, FERMT1, RPAP2, YEATS2, DVL3, TMEM161A, PSME1, FOXP4, GMDS, ARFIP1, ZDHHC3, DHRS3, PRPS2, PDXDC1, ARSL, POLR1C, STEAP2,
PANK1, PNMA2, UPF3A, MAML1, MYO10, PKP2, ANTXR2, PDE12, NECAP1, PEX5, TST, SNX4, MRPL14, SCD5, FCHO2, PDCD2, ZNF629, CDCA3, NARF, GNE, TXNDC15, ZKSCAN1, MZT2B, POLI, MCU,
LARP6, ATN1, RPP25, RRN3, MPC2, SLC67A1, RXRB, CA9, MT-CO2, GBA2, LGALS4, HGFAC, TMEM70, BAP1, SP2, TMEM223, ECT2, GNPTAB, CDK8, HSD17B4, SAR1B, PCSK9, P4HTM, BCOR, PUS7,
CYB5R2, TCEA3, SKP2, RBM47, MANBAL, SEPTIN8, RNF216, DDC, PPTC7, CCT7, KANK1, WASH6P, RAB3IP, LYST, ACBD5, ESPL1, CMBL, TXNDC12, ACTR8, CRADD, APLP2, TSPAN8, CYC1, TOM1L1, ZBTB2,
FAM168A, CD46, TIMM8A, PEX1, GOT1, GPRC5A, FAM162A, NUDT5, ANLN, UBE2V2, GDPD3, STARD13, PRDX4, RFK, MIF, PA2G4, ALAS1, EIF5A2, CKMT1B, RSAD1, TTC12, AEBP2, MAFF, SPA17, DDAH1,
AGR2, BOD1, SLC12A7, LONP2, TRERF1, MDK, ZNF579, MLXIP, SACK1D, ABHD6, OSBPL10, MED13, GLB1L2, UQCRC1, CCT2, SMUG1, GPT2, KLF5, ATP1B1, NF1, TMED4, ERCC6, SMPD2, BARD1, SPINT2,
IPO8, TARBP1, FABP1, MGAT5, MANSC1, AFF4, SLC35A1, MRPL16, FUT4, LENG9, PM20D2, ALKBH2, MRPS34, MTUS1, GINS2, ZNF503, B4GALT7, EBAG9, PPA2, RPL6, PCDH1, PI4K2B, NDFIP2, UGT8, HAUS6,
SLC12A2, PAIP1, CCT3, TJP3
